Organism: Homo sapiens
Source: Harmonizome dataset TargetScan Predicted Nonconserved microRNA Targets
Set type: microRNA
Association: target gene-microRNA associations predicted using nonconserved miRNA seed sequences
Measurement: association by computational motif search

Genes (546):
GC, SDC4, FBLN1, SPOP, RGS5, PTPN2, P4HA3, MS4A14, SLC28A1, CEP57, RPTN, MAGEF1, ARHGEF37, CNOT10, ZMYM4, SRSF10, GDAP2, TRAK2, DRD1, PDE1C, DMGDH, PGLYRP4, ZNF721, C1QL3, DRG1,
CAT, SLAMF9, ARHGAP40, DYNC2I1, ATF7, ABI2, KRT32, DDR1, IQCH, TREM1, CDCP2, SLC25A6, C8orf82, TLE2, TMEM91, TSPAN18, ZNF697, KIF9, COG5, AQP9, PRR23A, B3GNT9, ING5, IL6R, HEMK1,
PRKAG1, MYO1E, ZBTB12, IRF8, MRPL43, EMC1, CHRM5, MRRF, KLRK1, IGLL1, COQ10A, DMRTB1, MS4A15, FBLN7, HMGXB3, OBI1, DHTKD1, PLB1, CACNA1D, KRT79, LOC100130705, SPDYE6, KLRC4-KLRK1, NEU3, ERBB2,
SEMA7A, CALHM2, CELF6, SPDYE5, IFI27, KRTAP8-1, CCDC9B, SPDYE2B, GPATCH8, SPDYE2, LMF2, SPDYE1, DDX5, NR2E3, HABP2, ATP6V0E2, VANGL1, C8orf44, SPDYE3, PGF, PCSK4, PLD2, ZNF513, CPSF7, PGA5,
VHL, IGLL5, TJP2, FSHB, PC, PLEKHA8, LAMTOR1, BANP, ELN, HYCC1, BCAP29, ADRB1, PML, TRMT9B, PPP1R17, SREBF2, DOK1, TBX2, OXCT2, RIBC1, FBXW8, BSPRY, CLEC2B, ALOX12, COL26A1,
NUAK1, ADAP1, TTC38, CCBE1, CA5B, SMAGP, CYLD, FUT4, OSBPL6, AP1M1, PLCE1, PLXNA3, MCTS1, NOX5, RAF1, PGA3, DDX23, CDS1, INO80E, HEPN1, RPL13, NFAM1, PGA4, JUP, FIZ1,
KRT83, SLC43A3, PIGZ, TBC1D22A, UBE2G2, C12orf57, CD4, PCDH1, SAXO4, INSL3, RECQL5, KCTD7, PITHD1, GPR35, STUB1, TRIM9, SLC5A1, BSN, TRPV6, HID1, IL17RA, BRD4, MLPH, ICOSLG, PRY2,
GPR26, PDCD11, DUSP18, HGS, CD34, PRY, TCTA, NRN1, TBC1D8, EPOP, GSK3A, YOD1, TMPRSS2, CNN2, NIN, FCGR3A, TNS2, SLC12A9, KCNK13, THAP11, AVPR2, CXCL9, MAFG, ORMDL3, ABTB1,
ZDHHC9, FCGR3B, MAP3K14, RSPO1, EARS2, CXCR5, CCL17, DCLRE1B, SCUBE1, EFNA4, GIMAP8, NMUR1, THSD7B, ZNF598, TRARG1, SH2D4A, AMOTL2, ALDH1B1, TTC31, PTPN7, SCN4B, TEX19, MYCL, PRKAR1B, GLIS1,
SLC44A2, INTS9, HEXA, DGKZ, TBX18, IDH3G, TMEM79, C19orf53, TNFSF15, HDAC2, JPH4, JADE2, ADORA2A, ZNF385C, ACTR1A, KLF12, RANGAP1, ZDHHC18, HDAC5, SNX21, ZSCAN2, SLC52A1, NMT1, CLSTN1, ZMYND8,
PHETA2, UCK1, PIN4, USP2, ZNF605, TPRA1, RHOF, KIF19, CDC42EP4, ADGRL1, BAHD1, RTN2, NLE1, PRKAA2, ARL17A, CDPF1, ELOVL7, RAB3D, ZFP3, HPCA, SERINC2, FBXO9, BCLAF3, KCNQ2, UNC5CL,
C2CD4C, CACNB1, SLC22A12, CNTNAP4, SRPRB, PDGFRB, CILP2, NRBP2, KLHL25, GRK5, PAQR7, GALNT13, EVC, BCL2L2-PABPN1, PABPN1, DOHH, MPP2, ITFG2, MYSM1, TRERF1, TRIM65, H2AJ, ATXN2L, MFNG, ISM1,
PLG, GORAB, NFIC, UBXN2B, CYB561, GGACT, TACR1, MRM1, ZNF689, KSR2, RTL8B, USH1G, ZPR1, SLC2A8, INHBE, EHD1, ADAMTS16, ITPKB, SCML2, CALHM1, PHLPP1, NUP188, COL11A2, ZMYND12, SFRP1,
CCNP, NRP2, HS6ST2, ZC3H12D, AP3S1, ABCB5, ZFAND3, GALNT16, NACC1, ZSCAN22, SYN3, GLG1, RALA, POU3F1, MMP15, ADAM19, ZNF395, TMCC3, CREB3L2, GUCY1A1, PACSIN1, CCDC43, SYT12, NECTIN1, KIF1A,
MSL1, RNF215, GOLGA2, AKAP8, RAB37, LZTS2, RPS6KB1, RACGAP1, FAM221B, PRDM8, FTSJ1, TMEM132D, LINC02897, PDE6C, CNR1, ZBP1, FAM43B, RARG, ARPP21, DPT, IL17REL, WLS, CABIN1, ACE, METTL14,
COG3, AJAP1, IKBIP, HS1BP3, PNMA8B, SLC25A10, DNAJB2, CFTR, PFKL, ACP2, DHCR24, GTF3C4, ARHGAP1, RUNX1, LINC02898, CENPP, AKAP11, SPOCK2, DKK2, KDM4B, TMEM248, DLST, IGFN1, TNKS, HLA-DPB1,
MAT1A, CEND1, GAD1, H6PD, C22orf39, IP6K3, BCL11B, RNF122, PGPEP1, MMD2, PTPMT1, SEPTIN9, IFT57, TTC9, CEP162, COL14A1, GALNT2, SMIM7, CHKA, ASIC1, PMM2, HHLA1, MYBBP1A, PIM3, LZTR1,
LIF, KCNA7, GDF11, WIPF3, KRT6A, ACOT12, C22orf46P, PCDH12, ERMAP, RIMS3, STX1B, VPS26C, MCAT, FNDC10, ARHGEF39, EFCAB13, SPRYD3, CDC42BPG, KAZN, KLHL30, DOLPP1, ABHD17A, SPSB1, SLC10A7, SPATA31G1,
C16orf54, DISC1, ABCC4, LORICRIN, CDKN2B, UAP1L1, VCPKMT, ZNF557, SDC2, NFATC1, SBF1, ECE1, NCR3LG1, PTGES, TK1, PSD4, WDR20, GPRASP1, ARFRP1, LRRTM3, NRIP3, PPARGC1B, WDR81, LAMC3, SLC1A4,
GGA1, ICOS, ST6GALNAC5, STK36, TMEM132C, PAX7, CLMN, ADGRG5, SLC10A2, GNAZ, DUSP9, LYPD3, EPHB4, GJB4, SLC25A28, RPS6KC1, POLR3A, TMEM208, DLG2, FHIP2B, WFDC3, SLC7A4, PLCB3, PTPRQ, KSR1,
ZNF787, BAK1, RBM41, TAFA5, CPTP, PIGV, KCNN3, TMPRSS13, SLC5A9, MED20, PAQR8, TSPOAP1, ELOF1, LAD1, WDR33, BRME1, LIX1, ERBIN, WDR55, PER1, TTLL4, AP2A2, SH2D7, SLC25A18, RPA2,
RUFY1, RAD18, SPOUT1, CTDSPL, CHRNA4, NIPAL1, XPO7, SETD7, SDC1, LSMEM2, TMPRSS3, LRRC3, XPO4, BORCS8, MACC1, ANGEL1, AMER3, ARHGEF15, ABCC1, TBC1D21, CD55

Gene list: hsa-miR-331-3p
Link: http://www.targetscan.org/cgi-bin/targetscan/vert_70/targetscan.cgi?mirg=hsa-miR-331-3p
